Gene set: MP_DECREASED_MYELIN_SHEATH_THICKNESS
Species: Mus musculus
Database: MSigDB 2026.2.Mm, Mammalian Phenotype Ontology
Description: decrease in the depth of the insulating envelope that surrounds nerve fibers or axons
Exact source: MP:0011731

Members (17):
- Bcas1 (brain enriched myelin associated protein 1)
- Gt(ROSA)26Sor (gene trap ROSA 26, Philippe Soriano)
- Cyth1 (cytohesin 1)
- Tubb4a (tubulin, beta 4A class IVA)
- Dhtkd1 (dehydrogenase E1 and transketolase domain containing 1)
- Htt (huntingtin)
- Ppm1l (protein phosphatase 1 (formerly 2C)-like)
- Xk (X-linked Kx blood group antigen, Kell and VPS13A binding protein)
- Qki (quaking, KH domain containing RNA binding)
- Zfp24 (zinc finger protein 24)
- mt-Nd6 (NADH dehydrogenase 6, mitochondrial)
- Sh3tc2 (SH3 domain and tetratricopeptide repeats 2)
- Ndrg1 (N-myc downstream regulated gene 1)
- Pmp22 (peripheral myelin protein 22)
- Mpz (myelin protein zero)
- Dst (dystonin)
- Kel (Kell metallo-endopeptidase)
